Organism: Homo sapiens
Source: Enrichr library DSigDB
Set type: genes related to a drug: targets, kinase assay hits, perturbation signatures and literature links
Resource: http://tanlab.ucdenver.edu/DSigDB/DSigDBv1.0/

Genes (14):
MMP2, MMP11, MMP9, MMP8, MMP16, BAZ2B, MMP12, MMP13, MMP15, MMP10, ADAMTS5, MMP24, MMP14, MMP3

Gene set: CHEMBL475540 TTD 00006054
